Gene set: Soft tissue sarcoma childhood
Species: Homo sapiens
Database: Enrichr library Rare Diseases AutoRIF ARCHS4 Predictions
Set type: genes associated with a disease
Resource: https://amp.pharm.mssm.edu/geneshot/

Genes (200):
CCDC71, CLCN7, TNIP1, MAPKAPK2, LARP1, CALR, KDM5C, SMARCD1, NUP210, CAD, PRR12, RCC2, LMNB1, ARHGEF11, HNRNPUL1, UPF1, NUCB1, HTT, PSMD3, MYBBP1A, ZDHHC5, HNRNPUL2-BSCL2, ABCC1, TRIM28, NUP153,
FAM168B, GTF3C1, HNRNPL, ATAD3A, CHMP4B, RAB35, FBXL19, UBTF, ATXN7L3, SENP3, PCNX3, VCP, INCENP, DNM2, TAOK2, RNF40, SLC7A1, DHX37, POLR2A, RPTOR, RAD23B, CSNK1G2, MAZ, SYMPK, SLC39A7,
SRCAP, CNOT3, FUBP3, UBR4, ANAPC2, SEC16A, RAB5C, TCF3, SF3A2, FUS, REXO1, MYH9, EIF4H, ABL1, KHSRP, ZC3H7B, RAVER1, SSRP1, SUPT6H, TRAF7, SNRNP200, PLEKHM2, IRAK1, DIDO1, CNOT1,
ADAR, SEC61A1, FBRS, SZRD1, MYO9B, CHERP, CARM1, NCAPD2, TLN1, ZNF592, XAB2, PLCB3, CHPF2, CCAR2, POM121, USP19, RANGAP1, PIEZO1, PRPF8, CLUH, HIRA, PRRC2A, LONP1, TATDN2, NELFB,
DDB1, SBF1, OGFR, SDF4, DAZAP1, DHX38, BAG6, DVL3, SCRIB, GCN1, HCFC1, YBX1, NCOR2, PTBP1, PKM, INTS1, DOT1L, HDLBP, SLC4A2, USP5, SURF4, SF1, GATAD2A, HNRNPU, DDX54,
LMNB2, INPPL1, SRRT, NACC1, SART1, AP3D1, TRAPPC10, TTYH3, U2AF2, SPINDOC, TAF15, ACIN1, AKT1S1, APH1A, SMG5, SMPD4, PPP6R1, PRKCSH, LRRC59, ATXN2L, HUWE1, SUPT5H, ANKRD52, LAMP1, EIF4G1,
ARFGAP1, PBX2, PHRF1, NDOR1, TMEM259, CPSF7, PLCG1, GAK, KLF16, HDGF, DCAF15, RAPGEF1, GANAB, HMGXB3, ILF3, AKT1, MOGS, STRN4, EEF2, WDR1, TRRAP, ISY1-RAB43, NUP205, CMTR1, TRIM25,
NFKB2, FLII, SEPTIN9, SETD1A, KIFC1, ARHGEF2, PIP5K1A, MTA2, LASP1, NOP9, TCF20, KPNB1, VARS1, SCAF1, ERF, CLPTM1, SAFB, PES1, SRRM2, CHD4, SBNO2, BLTP2, PRPF19, MCM3AP, EIF3B
